Phenotype: intracellular transport: decreased
Species: Saccharomyces cerevisiae S288C
Database: Saccharomyces Genome Database phenotype annotations
Description: Transport of substances within cells.

Genes whose perturbation gives this phenotype (1):
- SEC4 (Rab family GTPase SEC4): conditional, classical genetics, inhibits fusion of Golgi-derived secretory vesicles with the plasma membrane PMID:9017592
